microRNA set: GO0003697 single stranded dna binding
Species: Homo sapiens
Database: miEAA, miRWalk GO mature

microRNAs (119):
hsa-let-7a-5p hsa-let-7b-5p hsa-let-7c-5p hsa-let-7e-5p hsa-let-7g-5p hsa-miR-1-3p hsa-miR-100-5p hsa-miR-101-3p hsa-miR-103a-3p hsa-miR-106a-5p hsa-miR-106b-3p hsa-miR-106b-5p hsa-miR-1180-3p hsa-miR-122-5p hsa-miR-1226-3p hsa-miR-1229-3p hsa-miR-124-3p hsa-miR-1245a hsa-miR-1249-3p hsa-miR-125b-5p hsa-miR-1260b hsa-miR-128-3p hsa-miR-1292-5p hsa-miR-1296-5p hsa-miR-1301-3p
hsa-miR-1307-3p hsa-miR-130b-3p hsa-miR-137-3p hsa-miR-141-3p hsa-miR-146a-5p hsa-miR-148a-3p hsa-miR-148b-3p hsa-miR-149-5p hsa-miR-151a-3p hsa-miR-155-5p hsa-miR-15a-5p hsa-miR-15b-5p hsa-miR-16-5p hsa-miR-17-5p hsa-miR-181a-5p hsa-miR-181d-5p hsa-miR-183-5p hsa-miR-186-5p hsa-miR-18a-3p hsa-miR-18a-5p hsa-miR-1914-5p hsa-miR-192-5p hsa-miR-193b-3p hsa-miR-194-5p hsa-miR-196a-5p
hsa-miR-196b-5p hsa-miR-197-3p hsa-miR-19b-3p hsa-miR-20a-3p hsa-miR-20a-5p hsa-miR-21-5p hsa-miR-214-3p hsa-miR-215-5p hsa-miR-22-3p hsa-miR-22-5p hsa-miR-221-3p hsa-miR-222-3p hsa-miR-23b-3p hsa-miR-24-3p hsa-miR-25-3p hsa-miR-26a-5p hsa-miR-26b-5p hsa-miR-296-3p hsa-miR-29c-3p hsa-miR-30a-5p hsa-miR-30c-5p hsa-miR-31-3p hsa-miR-31-5p hsa-miR-320a-3p hsa-miR-320b
hsa-miR-324-3p hsa-miR-324-5p hsa-miR-326 hsa-miR-328-3p hsa-miR-331-3p hsa-miR-335-5p hsa-miR-339-5p hsa-miR-33a-5p hsa-miR-340-5p hsa-miR-342-3p hsa-miR-345-5p hsa-miR-346 hsa-miR-34a-5p hsa-miR-3615 hsa-miR-373-3p hsa-miR-374a-5p hsa-miR-375-3p hsa-miR-378a-5p hsa-miR-421 hsa-miR-423-5p hsa-miR-450a-5p hsa-miR-455-3p hsa-miR-484 hsa-miR-501-3p hsa-miR-503-5p
hsa-miR-505-3p hsa-miR-532-3p hsa-miR-605-5p hsa-miR-615-3p hsa-miR-652-3p hsa-miR-7-1-3p hsa-miR-744-5p hsa-miR-769-5p hsa-miR-877-3p hsa-miR-877-5p hsa-miR-92a-1-5p hsa-miR-92a-3p hsa-miR-92b-3p hsa-miR-93-3p hsa-miR-93-5p hsa-miR-935 hsa-miR-96-5p hsa-miR-98-5p hsa-miR-99a-5p
